# PMC10275980-41467 2023 39059 MOESM12 ESM.xlsx-ML down-Unnamed 0

Organism: Homo sapiens
Source: Enrichr library Rummagene signatures
Set type: gene sets mined from supplementary tables of open-access papers
Resource: https://rummagene.com/

Labelled down (520):
SRSF3, SLC35B1, TIMM9, CLDN7, PLIN3, CD63, DAPK3, MRPS12, STRAP, PPA1, DSTN, PFKP, PSMD14, SPCS3, PGK1, RNF181, TUBB6, SNRPC, CD59, ID3, EBNA1BP2, RPSA2, TCP1, NOP16, EIF4E2,
EIF3I, JPT1, RPS16, RPS27L, RPL23, SNRPB, ATG101, AKIRIN2, CDC42EP1, COTL1, HNRNPCL1, EZR, CCT6A, PRSS1, DCUN1D5, ZC3H12A, EEF1D, SAP30BP, VAPA, TRA2B, SNAPC1, SEC13, ORMDL2, MRTO4, SQOR,
NOP58, HNRNPC, EIF4H, S100A8, DERL2, TAF1D, ARPC2, CCDC124, UCHL3, HNRNPCL4, EIF2S1, SPINT1, RPS2, NTMT1, NXT1, CEBPG, BAG3, EIF3J, EIF3D, KRT80, RPL23A, CSTB, SRP68, GHITM, CCK,
PLP2, DGUOK, CXCL2, RPL37AP8, MED10, USP53, CCT8, ILF2, HTATIP2, MRPL52, TMEM147, UBAP1, CDCP1, DNAJB11, CMSS1, BCAR3, RAD23A, SLPI, PSMB1, ARPP19, ATP5MK, TPD52L2, MAPRE1, SPTSSA, FXYD5,
TMEM38B, TATDN1, MRPL18, COPZ1, UBE2L3, HM13, NOP56, RANBP1, EEF1B2, SBDS, TMEM45B, KRT6A, MTHFD2, EIF1AY, TGFB2, RRAS2, PDLIM4, BZW1, TGIF1, PSMA4, AUP1, H3-3A, HNRNPH3, BEST1, COX5A,
H1-2, PRDX4, COPE, YWHAZ, SRI, ADRM1, PTGR1, ZFAND2A, JMJD6, DDIT3, MYL12B, SLIRP, DPH3, ZC3H15, EIF3M, POLR1D, YBX3, CLIC1, CSRP1, HSPD1, MAP1LC3B2, KDELR2, DNAJC2, TXNL1, MYL12A,
ANGPTL4, MRPL12, MRPS2, LMCD1, PTP4A1, TUBA4A, GORASP2, HNRNPDL, NHP2, AKAP12, CD99, SRP19, MAP2K3, RPL36A, SERPINB1, RPL32, TIMM13, TMEM208, CCNC, RPS15A, FKBP1A, CNBP, WDR43, PIM3, SAP18,
SRM, SDCBP, TRIM47, RPL18A, SSBP1, UFM1, IFRD1, GSTO1, TSC22D1, FKBP4, GAL, DDX21, TMEM167A, RPLP0P6, CXCL1, TMBIM1, SNRPA1, TMEM11, KRT19, CCT2, RPS5, EIF4A2, BNIP3, RPS27, HNRNPA0,
PSMB6, RALA, HSP90AB1, SNRPGP15, RAB32, TMEM40, DPM1, NUDC, HCCS, IMP4, CD47, POLD2, TBCA, NELFE, RASSF1, SNRPG, DPH3P1, RPL7L1, UBE2D1, MTDH, TRAPPC3, NUCLEOLIN, CCL20, NAA50, ERRFI1,
PRMT1, ARPC1B, MAGOH, TOMM22, H3-5, PRSS8, GTPBP4, RPL8, RPL38, PSMC1, RPL37A, GTF2A2, TRIR, RNF126, BLVRB, FAU, EIF5B, CYSTM1, MDH2, FNTA, ALG3, ACOT9, GADD45A, EMC4, FBXO32,
PSMA1, KARS1, TOMM40, SELENOT, PSMD12, TRMT112, UQCRFS1P1, PSMD11, MAP1LC3B, NPM1, LAMTOR5, ABCE1, CORO1C, LAMB3, PSMC3, RBCK1, RPSA, FOSL1, RNPS1, RPS12, OSER1, YIF1A, ACTR3, SEC11C, NIP7,
SF3B6, OCIAD2, PKM, EMC6, AIMP1, RPF2, ZPR1, STOML2, TFPI, RPS19BP1, SNX3, DUSP4, PPIA, PHF5A, YRDC, COX7A2P2, DKC1, ETF1, RPS13, MISP, SAR1A, ARPC5L, PRSS3, P4HB, COX6A1,
RABGGTB, C1QBP, ISG20, PSMB5, HSPA8, EXOSC4, PSMB3, BTG3, WDR74, ATP6V0B, SRPRB, YWHAQ, EMP3, POLR2F, PNO1, TKT, TMEM165, NSFL1C, UGDH, FKBP1C, TMSB10, PFDN4, CCT4, HNRNPA1L2, RPL15,
TIMM50, RPS20, PGM3, RPLP0, HSPA9, AMD1, CXCL16, RPS15, EIF3E, MORF4L2, H2AZ1, CCT5, PRDX1, HNRNPA1, CLTA, SF3B5, GULP1, PSMD8, PDZK1IP1, PSMB2, SERTAD1, MORF4L1, PCNP, NAA20, FAM3C,
GRPEL1, NANS, RHOC, HIF1A, NBEAL1, RAD23B, NDRG1, UBE2L5, AEN, CYC1, PSMA3, UQCRFS1, PDCD5, CRB3, RSL1D1, RPL36AL, TNIP1, BRIX1, RPL4, FSTL3, PRSS3P2, EIF4EBP1, RAE1, PPP2R2A, STIP1,
PHB1, HNRNPCL2, CAPN2, MRPL14, SURF4, STX3, NOB1, MRPL23, CALM2, SEC61B, NGDN, PELO, RPL13A, ZNF593, YWHAH, BUD31, PHLDA3, ATP1B3, DNAJA1, PCMT1, RPL27, HNRNPA1L3, RPS29, GNAI3, AK2,
LMNA, ANAPC11, RPL22L1, OSMR, SDCBP2, NDUFAF2, RPS7, GOLT1B, MMADHC, KRT6C, PSMD7, TINAGL1, TALDO1, CCT7, VDAC1, CD24, ARHGAP29, RAB5IF, RNF114, VCP, MRPS18A, DCAF13, ARHGDIA, SNRPB2, PRELID3B,
SNRPE, ERO1A, UTP11, ATP6V1E1, PRSS2, MAFF, ARID5B, PTGES3, CNIH4, TRAM1, NDUFB9, CIAO2B, PSMF1, PSME2, GLIPR1, RPL9, BLOC1S2, ADK, NME1, KRT6B, CISD2, ABL2, UBE2D2, RAB7A, MRPS18C,
CACYBP, SNRPD1, PSMD2, AHSA1, NOL7, PPP2CA, OSTC, PA2G4, COX7A2, TIMM44, YTHDF2, UBE2A, EIF1AX, CKS2, CHMP2B, RAB1A, TRIB3, RPS6, DAZAP1, DUSP14, LGALS3, NDUFA6, GPATCH4, NOP10, ARF1,
EIF2S2, EIF4E, CFL1, NUTF2, NAA10, VDAC2, CD44, CLDN4, CXCL3, SMS, RPS27A, MRPL47, TMED2, LYAR, WBP2, GNL2, RBX1, WDR1, SDF2L1, NABP1, HINT1, NDUFAB1, PNP, ZNRD2, RPL19,
SLC25A39, KRT16, CAP1, NQO1, CDKN1A, RSL24D1, RAB10, GIPC1, ADPRS, CHORDC1, FKBP11, HSP90AB3P, GADD45GIP1, SNRPD2, COX17, PSMC4, ACTN1, DRAP1, GNL3, NIFK

Study: PMC10275980
